Set: Dysarthria
Species: Homo sapiens
Database: Harmonizome dataset DisGeNET Gene-Phenotype Associations
Description: Dysarthric speech is a general description referring to a neurological speech disorder characterized by poor articulation. Depending on the involved neurological structures, dysarthria may be further classified as spastic, flaccid, ataxic, hyperkinetic and hypokinetic, or mixed. (Human Phenotype Ontology, HP_0001260)
Link: https://www.disgenet.org/browser/0/1/0/C0495694
Set type: phenotype
Association: gene-phenotype associations curated from genetic association studies
Measurement: genetic association by data aggregation from genome-wide association and other genetic association studies

Genes (30):
GBA2, GLRX5, SPAST, POLR3A, SPG7, AP4B1, PEX6, SYNE1, TDP1, MAPT, AFG3L2, ATP2B3, PDE8B, AP4S1, ALS2, AP4E1, AP4M1, ERLIN2, SPART, ATXN8, MARS2, VAMP1, ALDH18A1, KMT2B, PRNP,
RAB3GAP2, SLC52A2, MAG, NPC1, GJB1
